GO term: nuclear membrane organization
Species: Bos taurus
Database: Gene Ontology annotations
Description: A process that is carried out at the cellular level which results in the assembly, arrangement of constituent parts, or disassembly of the nuclear inner or outer membrane.
Identifier: GO:0071763
Synonyms: nuclear membrane organisation
Parent terms: is a membrane organization; part of nuclear envelope organization
Child terms with annotated genes: nuclear membrane reassembly (11); nuclear membrane disassembly (2); nuclear inner membrane organization (1); mitotic nuclear membrane organization (3)
Aspect: biological process
Evidence codes: IBA biological aspect of ancestor; IEA electronic annotation

Genes annotated directly (3):
- NEMP1 (nuclear envelope integral membrane protein 1): involved in, IEA
- TOR1AIP1 (torsin 1A interacting protein 1): involved in, IBA
- TOR1B (torsin family 1 member B): involved in, IBA

Further genes annotated to more specific terms (14):
- CHMP5 (charged multivesicular body protein 5)
- REEP4 (receptor accessory protein 4)
- SPAST (spastin)
- CHMP4A (charged multivesicular body protein 4A)
- PADI4 (peptidyl arginine deiminase 4)
- AKAP8L (A-kinase anchoring protein 8 like)
- CHMP6 (charged multivesicular body protein 6)
- ANKLE2 (ankyrin repeat and LEM domain containing 2)
- BANF1 (barrier to autointegration nuclear assembly factor 1)
- CHMP4C (charged multivesicular body protein 4C)
- CHMP3 (charged multivesicular body protein 3)
- CHMP1B (charged multivesicular body protein 1B)
- LEMD2 (LEM domain nuclear envelope protein 2)
- TARDBP (TAR DNA binding protein)
